Disease: Malan syndrome
Species: Homo sapiens
Database: Alliance of Genome Resources disease annotations
Description: A bone development disease that is characterized by overgrowth, advanced bone age, macrocephaly, and dysmorphic facial features and that has material basis in heterozygous mutation in the NFIX gene on chromosome 19p13.13.
Identifier: DOID:0112102
Synonyms: Malan overgrowth syndrome; MALNS; SOTOS2; Sotos syndrome 2
Parent terms: is a autosomal dominant disease; is a bone development disease
Evidence codes: IAGP association of genotype and phenotype; IEA electronic annotation

Associated genes (1):
- NFIX (nuclear factor I X): implicated, IAGP | implicated via orthology, IEA based on Nfix (Mmu)
